UDP-glucose 6-dehydrogenase activity
Sus scrofa, Gene Ontology annotations

Catalysis of the reaction: H2O + 2 NAD+ + UDP-alpha-D-glucose = 3 H+ + 2 NADH + UDP-alpha-D-glucuronate.

Identifier: GO:0003979
Parent terms: is a oxidoreductase activity, acting on the CH-OH group of donors, NAD or NADP as acceptor
Aspect: molecular function
Evidence codes: IEA electronic annotation

Genes annotated directly (1):
- UGDH (UDP-glucose 6-dehydrogenase): enables, IEA
